Phenotype: akinesia
Species: Mus musculus
Database: Mouse Genome Informatics, Mammalian Phenotype annotations of single-gene genotypes
Description: acquired absence of voluntary movement or loss of the ability to move such as temporary or prolonged paralysis or freezing in place
Identifier: MP:0002690
Parent terms: is a abnormal locomotor activation

Genes whose perturbation gives this phenotype (20):
- Adgrg6 (adhesion G protein-coupled receptor G6): Adgrg6<tm1Lex>/Adgrg6<tm1Lex> PMID:21613327
- Ddc (dopa decarboxylase): Ddc<tm1.1Nwlh>/Ddc<tm1.1Nwlh> PMID:23275025
- Dok7 (docking protein 7): Dok7<tm1Yyam>/Dok7<tm1Yyam> PMID:16794080
- Drd2 (dopamine receptor D2): Drd2<tm1Ebo>/Drd2<tm1Ebo> PMID:7566118
- Gba1 (glucosylceramidase beta 1): Gba1<tm1Nsb>/Gba1<tm1Nsb> PMID:1594045
- Htra2 (HtrA serine peptidase 2): Htra2<mnd2>/Htra2<mnd2> PMID:12009762; Htra2<tm1Jdo>/Htra2<tm1Jdo> PMID:15509788
- Inpp4a (inositol polyphosphate-4-phosphatase, type I): Inpp4a<tm1Tsak>/Inpp4a<tm1Tsak> PMID:20463662
- Ins2 (insulin II): Ins2<Akita>/Ins2<+> PMID:17334640
- Khdrbs2 (KH domain containing, RNA binding, signal transduction associated 2): Khdrbs2<Tg(LRRK2*R1441G)135Cjli>/Khdrbs2<+> PMID:19503083
- Lgi1 (leucine-rich repeat LGI family, member 1): Lgi1<tm1.1Ics>/Lgi1<tm1.1Ics> PMID:20659958
- Map6 (microtubule-associated protein 6): Map6<tm1Job>/Map6<tm1Job> PMID:12231625
- Mecp2 (methyl CpG binding protein 2): Mecp2<tm1.1Joez>/Y PMID:22119903
- nmf63: nmf63/nmf63
- Pgam5 (phosphoglycerate mutase family member 5): Pgam5<tm1a(EUCOMM)Wtsi>/Pgam5<tm1a(EUCOMM)Wtsi> PMID:25222142
- Scn1a (sodium channel, voltage-gated, type I, alpha): Scn1a<tm1Wac>/Scn1a<tm1Wac> PMID:16921370
- Scn4a (sodium channel, voltage-gated, type IV, alpha): Scn4a<m1Aaa>/Scn4a<+> PMID:25348630
- Slc12a5 (solute carrier family 12, member 5): Slc12a5<tm1Tjj>/Slc12a5<tm1Tjj> PMID:11395011
- Slc12a6 (solute carrier family 12, member 6): Slc12a6<tm1Tjj>/Slc12a6<tm1Tjj> PMID:14532115
- Snap25 (synaptosomal-associated protein 25): Snap25<tm2Mcw>/Snap25<tm2Mcw> PMID:15470145
- Vamp1 (vesicle-associated membrane protein 1): Vamp1<lew>/Vamp1<lew> PMID:17102983
